Factor: ZBED4 (zinc finger BED-type containing 4)
Species: Homo sapiens
Database: ChIP-Atlas target genes
Method: ChIP-seq peaks within 1 kb of the transcription start site, averaged over public experiments; at most 1,000 genes are listed

Genes ranked by mean peak score (1000):
NPAS4, IQSEC3, XKR7, SLC16A13, MTRNR2L2, CPLX2, CELSR3, HTR5A, UBE3D, AFF4, STX10, IER2, SCAP, ANGEL1, MTRNR2L8, PITPNA, RAB37, GLRA1, L1CAM, POMT1, CTSL, KMT5A, ZBTB37, SENP1, PFKM,
ZNF251, MEAK7, CLEC16A, TTC21A, GORASP1, SLC17A5, HPCAL1, ZNF260, SULT1A4, SULT1A3, SMARCD2, AFDN, EPHA10, ABCC6, JAGN1, MON1A, PNPO, GGA1, RAB32, GRHPR, GPT2, ZNF24, MARCHF5, CPEB3, ARHGEF12,
MED15, BCAP29, BARHL1, SCRT1, PPA1, FANCC, KCTD2, ATP5PD, SCRT2, AGL, ZNF25, GDAP1L1, ANKRD40, HES3, CHGB, KRI1, STRN, SCAND3, POR, KATNA1, CHRM4, TP53INP2, ZNF343, MLX, ZWILCH,
RPL4, POLR3GL, ANKRD34A, HMGB2, PSMC3IP, SRRM3, ZNF202, SAXO6, PSPH, CCT6A, NHP2, CLCN3, RABL2B, OLFM1, APPBP2, STARD5, MBTPS1, ACSF3, CYP20A1, GSDMD, SLC9B1, MARVELD2, TXNDC11, CAPZB, CKAP5,
WSB1, TVP23C, MAPK8IP2, SLC39A3, VCP, INTS1, NTSR2, VGF, PTPRN, MAVS, LSM8, IPO4, VPS37D, TRMT5, SLC38A6, PRICKLE3, UNC80, TVP23B, PDE4C, DRG2, TANGO2, ARVCF, EXT2, G6PC3, CHRNB2,
ARHGAP17, CHCHD6, CPSF1, SLC12A9, EPHB4, DCBLD2, LHFPL5, GOLGA7, AOX1, NFKBIE, HPCA, CCDC50, ZNF337, NPPB, STMN3, HDDC3, RANBP3, KCTD5, SLC26A1, NCBP3, NXT1, USP31, CRKL, RNF166, CZIB,
CTU2, UNK, CLDND1, EEF1AKMT4-ECE2, EEF1AKMT4, ALG3, PABPN1, SNAP25, TNFAIP3, SEC31B, WDR45, TRAPPC14, SLC12A5, KIF15, KIAA1143, GNA11, TRAPPC3, MAP7D1, FOXQ1, ADISSP, SST, MMP24, PPIL2, TLK2, LSM2,
CYP27A1, VSIG10, TDRP, TBC1D16, CCDC40, BCL7B, SDF2L1, MOCS1, MRPS31, TTC6, FOXA1, EBPL, ZDHHC1, ZSCAN12, ZBTB26, MED23, TBCEL-TECTA, TBCEL, FAM151B, GOLGA1, MAD2L2, ANK1, RPP25, NPPC, ZNF528,
UBE2Z, SAMD8, GART, RBM45, NCOA6, BCDIN3D, ALCAM, NUS1, TIGD4, ARFIP1, RNLS, DUS1L, SEZ6, SGMS1, ZMPSTE24, ZNF34, MAD2L1BP, ACER3, MTHFD2L, STARD9, FAM110A, ASB6, STUB1, TIPRL, SLC25A10,
H4C8, GRM1, FLOT1, PRMT5, BRMS1L, TERF2, EIPR1, DUS2, DDX28, TMEM50B, TIPARP, RWDD1, RPS7, KLHDC10, CNN3, HS3ST2, PCNA, SQSTM1, SEC14L5, MTRF1L, PERP, GRTP1, LPGAT1, CYB5R4, DDX42,
CCDC47, DNMT3A, TCTN3, KLC2, CEBPA, MGAT4B, ZFP37, UBTD2, SNX24, KIFAP3, CDK5RAP1, CLK3, OGDHL, KCNH6, IMPA2, ZNF84, KRAS, MEF2D, ZFP30, IQCN, TMEM181, TEFM, SLC16A3, MAOA, KHNYN,
CBLN3, NRSN1, MAP4K5, ATL1, MORN2, DHX57, EMC9, RNF130, CACNB3, SCAMP5, WEE1, XRN2, TOMM6, BOD1L1, SNX4, SPATA20, BTBD8, SCGN, CRYZL2P-SEC16B, SUN2, PLEKHM3, C2, PGBD5, DTD2, CDKN1A,
MIEN1, USP19, HIP1, ACVR2A, NEIL2, GPR6, WRAP53, TP53, DLC1, MTHFD1L, SEZ6L2, ASPHD1, ESYT2, RETSAT, RELL1, UTS2B, NCKAP1, KCNK12, GPR39, CCDC92B, C12orf57, ANO10, ABHD5, ACAA2, CEP170B,
PSMD7, PDCD2, VWC2L, RELA, ELP5, CTDNEP1, CUL1, INPP4A, HDAC6, SIRAL2, TTC7A, MCFD2, MOSMO, AKAP19, ANKAR, PKLR, AGK, SLC33A1, ITGB5, GET1-SH3BGR, GET1, TNPO1, MYBL1, VWA8, IRAK2,
CCNL1, STIM1, DPP8, ZNF44, MEN1, DNAJC6, MRPL40, HIRA, WDR74, ST6GALNAC4, STX16, RAF1, NAXE, TSLIG3B, TMTC3, STARD4, KMT5C, CEP290, PSME4, PDE1C, ACYP2, PCID2, CUL4A, IMPA1, ZNF549,
NIPSNAP2, MYCBP2, CRLS1, VMAC, SRM, NDUFA11, MRAS, ACSL6, KCNB1, HSF4, TIGD1, EIF4E2, PDSS2, AFF1, HSF2, HAUS4, USPL1, TRIM67, LYNX1-SLURP2, LYNX1, HMGB1, GPRC5B, MXD4, SEC24B, NFAT5,
KLHL12, GTF2H4, GATA6, CBFA2T2, KAZALD1, MOB1A, SMIM29, PRKCI, THTPA, DCAF7, ZC2HC1C, ACYP1, SVOP, ZNFX1, TIPIN, ARL6IP1, TRIM74, MARCHF4, PWWP2B, ENTPD8, TMA16, CHMP2B, CCDC57, ZNF219, MTA2,
ZNF781, KLHDC7A, USP39, C2orf68, TACO1, GARS1, UGGT1, DGKZ, DSTYK, DHRS4L2, TMEM41A, POFUT3, TMEM242, PIK3R1, ATP7B, ALG11, MARCHF2, LSR, HBQ1, CTDSP1, SIRT4, BICDL1, ALS2, SHMT1, MAPK8IP3,
FIS1, TSPAN14, RRP9, PARP3, RGPD8, RGPD5, PRRT1B, CRH, TK1, ABT1, PTGFRN, DPY19L4, PDHX, NUDT7, CDS2, APIP, KLF11, KIF2A, GTF3C3, ACSL3, PFKFB4, UNC13A, LRP12, KANSL3, HEXB,
ACTR3, PPP6R1, MRPL44, ZNF227, STAT5B, CGRRF1, LTBR, CCDC59, FCHO2, ZNF425, ZNF398, ATAT1, ZMAT3, RPS6KB2, EEIG1, COPZ2, ALG1, ZNF668, ZNF646, CHGA, MYH9, DDX1, CASP8AP2, FRS2, CAPN10,
SLC5A6, SCNN1G, NUTF2, MTF2, CENPT, ATRAID, ZNF891, ZNF10, USH1G, SDHAF3, OTOP2, IRF9, SH3D19, KIF26A, ST3GAL3, PIM1, CDON, DRAP1, C11orf68, ALDH3B1, ATP2C1, NDRG1, EVI5, ZNF396, SMIM26,
BLM, NEURL2, CTSA, RBM28, WASHC5, NSMCE2, ERMP1, SAR1A, WDR36, RHOT2, RAP1GAP, PHF3, WNT2B, TM9SF1, STK11IP, RRBP1, PAQR4, HTR7, EXD1, CHP1, CAPRIN2, PEX3, DCAF10, CHMP7, ADAT2,
YAP1, SCARB1, SPRYD7, NSFL1C, TINF2, TCF12, SECISBP2L, RMND5B, KIF3C, ARHGAP26, DNPH1, RPS29, MAP3K1, LRRC71, DPH5, TMEM101, ARL2BP, SPSB3, CUL9, JAG1, CNOT10, SLC45A4, POLR3E, POLR2H, PACC1,
GRM2, SLC52A2, PSMD3, FBXL6, TIRAP, INTS12, HEBP2, GSTCD, BFSP1, MED4, RNASEH1, HEATR5A, KDSR, H6PD, AKAIN1, ZKSCAN2, SYP, SF3A3, NOP9, DHRS1, CUL7, SLC35A3, RRP8, ILK, PTPA,
CRAT, NME1-NME2, NME1, NDFIP1, MFF, ZBTB35, TFAP4, SCAND1, TPD52L1, RCOR3, STAU1, PAIP1, NYAP1, NDUFAF3, DALRD3, STX18, NGEF, CTBS, ABCB10, TP53I3, NEK11, ASTE1, SPATC1L, NOP14, MDM2,
GRK4, SEPTIN9, COPS7B, ARIH2, TTC38, NME2, MAPK9, LRRC37A3, LARP4, GCN1, DSG2, ZNF706, SMAGP, PRTG, PDIA3, NT5DC1, NDUFAF1, AARS2, ZNF512B, PKDCC, CPPED1, ANKRD28, SOX13, NDUFAF5, GNAI2,
ESF1, UGGT2, PTDSS1, OSGIN1, MTERF3, CYP1A1, PLD1, VDAC1, TMBIM4, PRR5, PPP6C, PKIG, KCNH4, SRPK1, CPNE9, CNPPD1, CAPN2, DYNLT2, RABGGTA, ILF2, FGFR4, ERMARD, DHRS4L1, ZNF236, SLC6A6,
RP9, NDUFS3, KBTBD4, GOT2, DHRS4, TSTD3P, SVIP, ODC1, ARMH3, TSC2, NTHL1, METTL8, LINGO1, DCAF17, CHMP4B, TRNAU1AP, RGPD2, RGPD1, RUNDC3A, PHACTR4, PHYH, H4C15, H4C14, STAT2, MRPL58,
ZNF48, POLR2J3, MOB4, ARIH1, ACOT1, ECI1, BCL2L2-PABPN1, BCL2L2, VHL, TCEA2, RABL2A, HUS1, YARS1, S100PBP, GMFB, SBF1, NSMCE3, CFAP69, RPUSD3, EXD2, CMTR1, SNRPB, NOXA1, GINS1, ZNF263,
CAPNS1, SLC66A1, NDEL1, AKR7A2, UQCRQ, TTLL12, STIP1, RPL10A, MT2A, LCORL, GDF9, CTCF, CMTR2, DGAT1, SPOP, SOS2, ROMO1, RNF149, NFS1, ATG9A, ANKZF1, AAR2, UNC50, MTIF2, COA5,
STARD3, PIGC, GRHL1, GCFC2, ERGIC3, TGFBI, PALB2, NDUFS7, DCTN5, SSBP1, RBM12, CPNE1, KIFC3, FXN, ALDH1B1, VTA1, NMBR, NCOA5, GTPBP8, DNAJC22, PTP4A2, CGGBP1, CERCAM, C3orf38, TMEM14B,
PTPN1, PSEN2, TSEN54, TMC7, CASKIN2, ABHD14B, ABHD14A-ACY1, ABHD14A, ZNF76, CCNC, LRP10, C4B_2, C4B, ZNF764, TTC23L, PRADC1, KCTD18, ZBED11, CCT7, PGD, AP5S1, ACTR5, IFT70A, RIN3, PSMD9,
HPD, CDIP1, TRIM50, SRARP, SH2B2, CTDP1, SNAP47, SLC38A10, SCFD1, JMJD4, TSG101, ELMO2, ZNF529, EPB41, CPNE4, SUCLG2, KLHL20, DOP1B, AZIN1, SOCS3, H4C12, GLG1, RESF1, SERPINA10, RRN3,
RGPD6, MNAT1, MIA2, HLCS, EBAG9, AP3B1, ACLY, MAP4K1, EIF3K, TMEM243, STN1, H2BC15, H2AC15, ZNF593, STAT1, NID1, ISG20, EGR2, C1orf232, AKAP1, STK35, PRPF18, GOLGA5, CENPBD1P, TOB2,
NPDC1, SLC45A3, R3HCC1, PDK2, IGF2BP2, ANKRD36, VRK2, TPH2, TNS1, SLC25A1, LAMP1, SLC7A6OS, PRMT7, HRH3, HECTD1, CNPY3, CDC16, SLC25A21, DNAAF8, BET1, AP1G2, ANKS3, ZNF747, TOB1, MKRN2,
MDK, FTL, CLN5, ANXA4, AADAT, URB2, IFT70B, TAF5L, GJA10, DAG1, ZNF451, METTL9, IER5L, FAM86B1, ZDHHC7, TOP3B, SCARB2, MTCH2, FAM47E, CES2, TOR4A, OSBPL8, LNPEP, CWC25, SLC35E2A,
KDM1A, ENPP7, ZNHIT2, MLNR, GTF2H2C, BLCAP, ZNF565, ZNF146, TTBK2, GORASP2, ACVR1C, MICAL2, DHRS7, PUM2, MDP1, BAIAP2, ZNF843, SEC16B, FAM133B, NFRKB, GTF2H2C_2, GPCPD1, CHMP3, RFT1, REPIN1,
NRL, E2F6, SYS1, SIK2, REEP4, MAP4, ABHD4, ZER1, YPEL3, TTI2, STAT3, PCCA, CCAR2, SEC14L1, RAB5IF, PCNX4, CHD9, BCL2L13, TMEM230, THNSL1, PRKRA, PJVK, LRRC59, FER, EXOC2,
EEF2K, CSTF1, AVEN, AURKA, AQR, ZNF367, RMDN2, KDM3A, HNF4G, DORIP1, ZNF609, UCKL1, HSPG2, CTSH, TMX3, CCDC102B, ARFGAP2, INO80B, AK1, VPS25, TRIP4, TMEM102, OPRM1, CACTIN, ATP5MG,
H2BC17, H2AC17, GCLC, FAM177A1, DIMT1, STMP1, METTL5, DDX59, FRA10AC1, CLK1, BAK1, RETREG2, NKX3-1, FGFBP3, CC2D1A, BRME1, ASRGL1, TNFRSF10D, MITD1, PPM1H, POMK, MAPRE1, LOC110384692, DNAJB2, C4A
